PMC9552803-Data Sheet 2.XLSX-up-regulated-DEGs
Homo sapiens, Enrichr library Rummagene signatures

Study: PMC9552803
Set type: gene sets mined from supplementary tables of open-access papers
Resource: https://rummagene.com/

Labelled up (640):
SLC6A6, GPR65, CYP4F3, MYD88, PTEN, SLC35A1, EGLN1, XPO6, GRAMD1C, VIM, ASAH1, RGS9, GPR160, ELMO2, MANSC1, BHLHE40, LILRA2, UBA1, NFAT5, SLCO2B1, PJA2, SNX6, TPM3, CLEC4D, WASHC4,
SCPEP1, PPP1R12A, QSOX1, OSBPL2, PDZD8, UBN1, ST3GAL4, MCEMP1, IFNAR1, IRAK4, PARP8, CLASP1, OXSR1, STAT5B, STRADA, TMX4, ZBTB7B, LGR6, PGLYRP4, BCL6, ACOX1, FBXL13, SLC37A3, KIR2DP1, AVL9,
GPATCH8, SRP54, C5AR1, ANKRD13A, PRKDC, PXK, PLCG2, MOB3A, ARL5A, RLF, SVIL, ECE1, PPT1, ATRX, IKBKB, CEMIP2, ALDOA, RPS6KA5, TVP23B, NDEL1, KIR2DS5, MGAM, PARP4, MFN2, ARID4B,
MFSD1, SYNE1, GLYR1, PTPN6, JPT1, RB1, ARID4A, ERI1, SLC11A1, STAG1, HIBCH, GSTM4, HCK, CR1, UBR5, KAT6A, ACTN1, XRCC4, PDCD6IP, RBPJ, TXNDC12, ALPL, GMCL1, CSNK1D, PCNX1,
SLC15A4, SLC2A14, NCOA1, ANKRD28, GNAI2, CASP3, PRKAA1, DGLUCY, KAT7, CCDC149, ARPC5, P2RX1, FOXN2, CDK19, TNFSF14, TOP2B, ATP6V1B2, RIC1, TK2, MAPK1, PHF3, BCAS3, CD63, RPS6KA1, ARCN1,
ZNF106, CLIP4, AQP9, TLE4, DOCK11, FSHR, GZMB, ABHD2, KPNA1, KIR2DL3, LINGO4, GOLIM4, CCDC186, ITGAL, PTTG1, ABTB1, SORD, C3AR1, RALGAPA2, KMT5B, CD244, SIRPG, ELMO1, PDGFD, COPB2,
SPOPL, POFUT3, KIF27, ELF2, MKNK1, CCL4, PPP2CA, PCYT1A, SELPLG, SMARCA5, TMOD3, TMEM45B, TRIQK, RAB2A, CLP1, PGD, RAB27A, ARPC2, TVP23C, CFLAR, SDCBP, UBR2, DNAJC13, APH1B, ARHGDIB,
PLEK, GSTM1, WASHC5, ATP6V1C1, CD47, AOAH, ARHGAP19, ELAPOR1, STAT6, LRRFIP1, GFOD1, ST6GALNAC3, MAP2K4, LILRA6, PHF20, PPP2R2B, OS9, KCNJ15, TMEM176B, PITPNB, YIPF4, ATP2B4, SMURF2, TOPBP1, CSGALNACT2,
KIAA0753, CYBC1, ANKRD50, RAB19, RELL1, ASPH, DHRS7, HSD17B11, CARD6, ARHGAP25, ZDHHC13, IFRD1, RNF167, SLC35F5, ROCK1, MOSPD2, CCL3L3, HIPK3, NOTCH2, MAP3K2, ACER3, NOMO1, KLHL8, APMAP, SPART,
SIGLEC16, IVNS1ABP, OLFM1, GMCL2, DGAT2, DNAJC3, GBE1, CDKL5, CERT1, CIRSR, MTARC1, SMAP2, SIGLEC11, CCDC126, EPS15L1, EXOC1, STAM2, LIPN, PTTG2, BMX, TXNIP, ARB2A, KIF5B, FBXO38, VPS45,
SYNE2, IL12RB1, SYTL3, NOMO3, THOC5, KIR2DL1, CAMKK1, LILRB2, ME2, AGO4, QTMAN, KIR3DL2, SEMA4A, HGSNAT, ARFIP1, NUMB, CORO1C, NBN, VMP1, SLCO1C1, FOLR2, HSDL2, FGR, VPREB1, USP38,
TAGLN2, RNF24, TIAM2, GLIPR2, GNAQ, KIR2DL2, SIGLEC10, IDH1, SLMAP, KCNE1, RHOA, KIF1B, ITGAX, RAF1, CYRIA, MAPK14, B3GNT2, SPAG9, ACTR1A, NECTIN2, PTPRJ, ERN1, SPTLC2, OSBPL8, KRAS,
PPP3CA, FLOT1, CD14, MYO1F, PYGL, JADE1, PLXDC2, GRN, ST8SIA4, PFKFB2, KIR2DL4, SLC9D1, LILRB1, PALLD, FAR1, GLB1, KCTD10, RNF149, LPCAT3, IL18RAP, IRS2, CHMP3, RIT1, CD93, GPR141,
TMCC3, LRRK2, RGS18, ZNF148, KDM4D, KIR2DS1, NRDC, GSTM5, AGTPBP1, CHD4, SLC9A8, TASOR2, ZWILCH, SULT1B1, NXPE3, SLFN13, DTHD1, DYSF, DDX59, GZMH, ATXN1, UBL3, KIR2DL5A, CFAP45, TRPM6,
HSPBAP1, KDM4F, TBC1D14, KIR2DL5B, PPP2R5A, OSTF1, HNRNPH2, CAP1, STEAP4, CST7, MACIR, RESF1, ICA1, ARHGAP15, RAB21, TDP2, VAMP3, RBM5, F5, CCL4L2, CLEC12A, TNPO3, TREML2, MSRA, CYB5R4,
RAB31, AKAP9, MCTP2, LILRA4, PRKAR1A, LSP1, LILRA3, XRCC5, HCLS1, ACTR2, KIR2DS2, ERLIN1, PROK2, PTPN22, NKG7, CNOT4, TMLHE, SLA, ARMH2, PTGDR, NABP1, CDC42SE1, ERP44, ELOVL4, PLAUR,
TGFBR3, KREMEN1, DOCK2, ZNF880, HSPA1A, MXD1, PLA2G4A, SOS2, ZEB1, GPCPD1, CPD, CRISPLD2, RUBCNL, CDC73, TPPP2, FKBP5, ASNSD1, TBXAS1, MAN1A1, GCA, PGAM1, HEATR5A, PHTF1, NIBAN1, APC,
ZNF207, MICU2, KIR3DL1, KLHL2, LPCAT1, ENTPD1, ADAM17, TRIOBP, CD55, GK5, RNF103-CHMP3, ACAP2, CWC22, ARSG, CLEC12B, CEP78, CNN2, ANO10, MEF2A, KIR2DS4, PPP4R1, ANXA1, BTBD10, EXOC6, CCL18,
ZNF281, USP34, RAPGEF2, ERGIC1, HYCC2, MSN, IRAK3, B4GALT5, ZFYVE16, IL1R2, LILRB5, GAS7, ATP2A2, SLFN11, UBLCP1, HERC4, PTPN12, KLRD1, SLC2A3, IQGAP2, TPR, SERPINB1, TBK1, IQGAP1, CCND3,
RALB, PFKFB3, RNPEP, ACAD8, RNF144B, SNX27, RAP1A, MIER1, GLIPR1, MMP9, RCHY1, TASOR, KIN, HRH2, FCRL6, RAB7A, NFIL3, ADGRG3, SLC49A4, RNASE1, SRPK1, MAP3K20, ARL3, NCF2, PHLDB2,
NEMF, KIR2DS3, ZBTB47, TM9SF2, NLRC4, GOLGB1, STRN, SUPT20H, STK10, VCP, LCP1, CFAP184, TLR8, TNFRSF9, WDFY3, DPF2, ODF2L, CX3CR1, DHCR24, CASP2, FBXL5, CR1L, TNKS, CORO1A, ADGRE2,
HIF1A, CRIPT, GMFB, OR13J1, UBXN2B, PTTG3P, ARG1, NT5C2, PGAM4, NSUN7, HOOK3, PPP1R12B, ACVR1B, AFMID, MMP8, SNX16, CPNE3, SEPTIN8, SLC16A4, ACTN4, SPAST, TXNRD1, GRAMD1A, AGO3, PLXNC1,
G6PD, TAOK3, MICU1, ACSL1, IL18R1, PACSIN2, WAS, CDC42EP3, PADI2, RTN4, BASP1, MLF2, PLBD1, APLP2, TRAPPC8, MBOAT1, SIRPB1, APBB1IP, CCL3L1, NOMO2, KIR3DP1, SLC25A40, AP3S2, PDK3, FPR1,
MYH9, P2RY13, SLCO4C1, IST1, RBM47, KIR3DS1, TREM1, ALOX5, RB1CC1, USO1, RBL2, PTS, CTNNA1, LILRA1, IGFBP7, GLT1D1, EPS15, CYRIB, KIR3DL3, RTN3, VPS8, PRF1, CAPZB, ACP3, NCKAP1L,
WDR35, LY75-CD302, CCL4L1, PAPOLA, BCAP31, ENPP5, LY75, CLIP1, ATP11B, SERPINA1, FOLR3, LDHA, ZFC3H1, TM9SF3, ARHGAP26, QPCT, ANKRD34B, CMKLR1, KDM4E, PRDM1, RP2, NQO2, AKAP13, P4HA1, CCL3,
ATL3, RBM12, SIRPD, CEP192, RTF2, ANPEP, PHF12, TVP23C-CDRT4, STXBP3, CHST11, CASP8, BAZ1A, ADGRE5, SPATA6, BTBD9
